microRNA set: PDHX
Species: Homo sapiens
Database: miEAA, NPInter precursor

microRNAs (4):
- hsa-mir-320a
- hsa-mir-107
- hsa-mir-181d
- hsa-mir-6838
